GO term: pericentric heterochromatin
Species: Xenopus tropicalis
Database: Gene Ontology annotations
Description: Heterochromatin that is located adjacent to the CENP-A rich centromere 'central core' and characterized by methylated H3 histone at lysine 9 (H3K9me2/H3K9me3).
Identifier: GO:0005721
Synonyms: centric heterochromatin; centromeric heterochromatin
Parent terms: is a heterochromatin; part of chromosome, centromeric region
Aspect: cellular component
Evidence codes: IBA biological aspect of ancestor; IEA electronic annotation; ISS sequence or structural similarity

Genes annotated directly (6):
- hells (helicase, lymphoid specific): located in, IEA | is active in, IBA
- suv39h2 (suppressor of variegation 3-9 homolog 2): is active in, ISS
- cenpc (centromere protein C): located in, IEA
- lrwd1 (leucine-rich repeats and WD repeat domain containing 1): located in, ISS
- cbx3 (chromobox 3): is active in, IBA
- cbx1 (chromobox 1): is active in, IBA
